Zfp759 (zinc finger protein 759)
Mus musculus, DoRothEA, low-confidence levels D and E

Confidence scale: A (highest, curated) to E (lowest, predicted from motifs or co-expression)

Confidence E, positive mode of regulation (210):
1600012H06Rik, 4930453N24Rik, 6030458C11Rik, Abraxas2, Adnp, Aggf1, AI597479, Airim, Akap10, Ankrd49, Ap3m1, Apc, Api5, Appl1, Asb7, Asnsd1, Aste1, Asxl2, AW549877, Bbs10, Bbs12, BC005537, Brap, Brox, Btf3l4,
Card6, Cbll1, Ccdc43, Cdc23, Cdc40, Cdk19, Cdkn2aip, Cep76, Champ1, Cnot7, Cnot8, Coil, Commd8, Cpsf3, Crnkl1, Cstf1, Ctr9, Cul2, Cyb5r4, D16Ertd472e, Dbr1, Dbt, Dclre1c, Dcph1, Ddx20,
Dis3, Dlat, Dnajb14, Dnajc14, Eif5, Elf1, Esco1, Etaa1, Exoc8, Fastkd3, Fbxl3, Fbxo28, Fbxo45, Gatc, Gcc1, Gmeb1, Golga5, Gpatch11, Gtf2e1, Gtf2h1, Gtf3c3, Gtf3c4, Gtpbp10, Helq, Homez,
Ifnar1, Ints10, Irak4, Jrkl, Kansl2, Kctd18, Kdm5a, Klhl20, Klhl28, Klhl8, Klhl9, Larp7, Llph, Lratd2, Lrif1, Manea, Mat2b, Mcmbp, Mettl18, Mfap3, Mkks, Mob1a, Mphosph10, Mrfap1, Msl2,
Mtdh, Mterf1a, Mterf1b, Mtf1, Mtif2, Ncbp2, Nemf, Nfxl1, Nkapd1, Noa1, Nol11, Nol8, Obi1, Palb2, Pank2, Parp4, Pdcl, Pdik1l, Pggt1b, Phax, Ppm1d, Ppp1r3d, Ppp4r3b, Prdm4, Psen1,
Psmd5, Ranbp6, Rbbp5, Resf1, Rest, Rfwd3, Rnf6, Rp2, Rpl7l1, Scyl3, Senp1, Sike1, Slc30a5, Slc30a6, Slu7, Smarcad1, Smc3, Smcr8, Snx2, Snx6, Socs6, Spast, Sprtn, Spty2d1, Taf5,
Tasor, Tdp2, Tfam, Tfb2m, Tfip11, Tgfbr2, Tgs1, Tigd2, Tmem184c, Tmem209, Tmx1, Topbp1, Topors, Trappc8, Trip11, Trmt5, Trpm7, Ttf1, Txndc12, Txndc9, Txnl4b, Upf2, Usf3, Usp1, Usp8,
Utp23, Utp25, Vcpip1, Virma, Vta1, Wdcp, Wdr53, Yipf5, Zbtb24, Zbtb6, Zc3h13, Zfp112, Zfp180, Zfp260, Zfp277, Zfp317, Zfp322a, Zfp39, Zfp398, Zfp518b, Zfp623, Zfp646, Zfp65, Zfp654, Zfp661,
Zfp78, Zfp780b, Zfp790, Zfp830, Zfy1, Zfy2, Zkscan3, Zkscan4, Zscan12, Zscan29
